# 95D_cell

Organism: Homo sapiens
Source: Enrichr library Jensen TISSUES
Set type: genes or proteins expressed in a tissue or cell type
Resource: http://tissues.jensenlab.org/

Genes (13):
- CCNG2 (cyclin G2)
- HSA-MIR-450B-5P
- HSA-MIR-335-5P
- EIF3D (eukaryotic translation initiation factor 3 subunit D)
- COTL1 (coactosin like F-actin binding protein 1)
- EIF4H (eukaryotic translation initiation factor 4H)
- TIMMDC1 (translocase of inner mitochondrial membrane domain containing 1)
- SNW1 (SNW domain containing 1)
- HSA-MIR-302B-3P
- PFN2 (profilin 2)
- SNAP47 (synaptosome associated protein 47)
- NUPR1 (nuclear protein 1, transcriptional regulator)
- SERBP1 (SERPINE1 mRNA binding protein 1)
